# Van Maldergem syndrome 1

Organism: Mus musculus
Source: Alliance of Genome Resources disease annotations
Evidence codes: IEA electronic annotation

A Van Maldergem syndrome that has material basis in homozygous mutation in the DCHS1 gene on chromosome 11p15.

Associated genes (1):
- Dchs1 (dachsous cadherin related 1): implicated via orthology, IEA based on DCHS1 (Hsa)

Identifier: DOID:0080585
Synonyms: VMLDS1
Parent terms: is a Van Maldergem syndrome
